diamine N-acetyltransferase activity
Danio rerio, Gene Ontology annotations

Catalysis of the reaction: an alkane-alpha,omega-diamine + acetyl-CoA = an N-acetylalkane-alpha,omega-diamine + CoA + H+.

Identifier: GO:0004145
Synonyms: diamine acetyltransferase activity
Parent terms: is a N-acetyltransferase activity
Aspect: molecular function
Evidence codes: IEA electronic annotation

Genes annotated directly (2):
- sat2b (spermidine/spermine N1-acetyltransferase family member 2b): enables, IEA
- kat2b (lysine acetyltransferase 2B): enables, IEA
